FGF23 (Homo sapiens): relations recorded in curated interaction databases

FGF23 interacts with FGFR1 (IntAct/DIP/BioGRID/HPRD) [PMID 17086194, 19966287, 22393163, 27879395]; FGFR2 (IntAct/BioGRID/HPRD) [PMID 12032146, 25241761]; FGFR3 (HPRD) [PMID 12032146]; KL (BioGRID/HPRD) [PMID 17086194, 27879395]; MTDH (BioGRID) [PMID 22199357]; PHEX (HPRD) [PMID 11409890].
FGF23 is in a complex with FGFR1 (CORUM) [PMID 15689573, 19966287].